# forskolin

Organism: Homo sapiens
Source: DSigDB
Evidence: text mining of abstracts

Genes named with it (150):
- LIF (LIF interleukin 6 family cytokine): PMID 24317016, 22889279, 22053093, 24305385, 24305385, 20442331
- INS (insulin): PMID 22889279, 21099288, 21823337, 22669740, 21995904, 21623172
- SGSM3 (small G protein signaling modulator 3): PMID 20107853, 21693142, 20362664, 24782773, 20668068, 21908610
- POTEF (POTE ankyrin domain family member F): PMID 20861310, 20113474, 23213402, 22621783, 24375405, 20362570
- CYGB (cytoglobin): PMID 22178802, 23146043, 23613273, 23155436, 21480431, 23415678
- CYP11A1 (cytochrome P450 family 11 subfamily A member 1): PMID 22877869, 21426859, 22734036, 23948258, 22867812, 20211498
- MMVP1 (myxomatous mitral valve prolapse 1): PMID 20423611, 21242250, 22509362, 23178652, 24997451, 21233840
- LIPE (lipase E, hormone sensitive type): PMID 21186937, 23405163, 20107043, 21338323, 22750277, 20959527
- VASP (vasodilator stimulated phosphoprotein): PMID 23593369, 21461565, 22436052, 22775212, 23743824, 24122441
- IL6 (interleukin 6): PMID 20472145, 20457835, 21234673, 24697507, 24697507, 20663885
- HERC2 (HECT and RLD domain containing E3 ubiquitin protein ligase 2): PMID 21160154, 21384913, 24804563, 22717959, 22717959, 22178875
- USO1 (USO1 vesicle transport factor): PMID 22764231, 21852360, 22982819, 20728507, 23753526
- MZB1 (marginal zone B and B1 cell specific protein): PMID 20472145, 21038678, 20389133, 21093539, 20126402, 20728507
- P2RY2 (purinergic receptor P2Y2): PMID 20026202, 21178388, 21178388, 20621081, 20421376, 22982819
- IL10 (interleukin 10): PMID 21149590, 22982753, 21391093, 23072581, 22290937, 22290937
- NR5A1 (nuclear receptor subfamily 5 group A member 1): PMID 21622533, 21622533, 20181390, 20181390, 22734036, 23948258
- HSD3B1 (hydroxy-delta-5-steroid dehydrogenase, 3 beta- and steroid delta-isomerase 1): PMID 21798688, 20083153, 22337331, 21256172, 21722693, 22461451
- ATIC (5-aminoimidazole-4-carboxamide ribonucleotide formyltransferase/IMP cyclohydrolase): PMID 22462548, 23112775, 23935921, 19887595, 20675307
- G6PC1 (glucose-6-phosphatase catalytic subunit 1): PMID 24647738, 22927089, 22927089, 24684301, 20022930, 20022930
- CNR1 (cannabinoid receptor 1): PMID 21646412, 22656047, 22656047, 24200164, 21803969
- VDR (vitamin D receptor): PMID 20682787, 20682787, 22334724, 22546984, 20156558, 19897601
- CAV3 (caveolin 3): PMID 22685356, 20381543, 20381543, 22826131, 22230192, 22230192
- IRF6 (interferon regulatory factor 6): PMID 22634316, 19787569, 22159280, 21097507, 24234846, 21338323
- GLI2 (GLI family zinc finger 2): PMID 23163650, 20089671, 22931619, 22304689, 21400214, 21400214
- MAP3K1 (mitogen-activated protein kinase kinase kinase 1): PMID 23349233, 19037712, 20372827, 20351317, 20668068
- ATP1B1 (ATPase Na+/K+ transporting subunit beta 1): PMID 21084060, 21084060, 23457011, 23825358, 22648950, 21113728
- ADCY2 (adenylate cyclase 2): PMID 21843517, 24129574, 22552731, 20431059, 24006339, 24363043
- NR4A1 (nuclear receptor subfamily 4 group A member 1): PMID 24885573, 24694307, 24647738, 20083153, 21305052, 21109603
- EPHB2 (EPH receptor B2): PMID 23127850, 19787569, 22159280, 22656047, 24997451, 19875701
- CBX8 (chromobox 8): PMID 24647738, 24647738, 21436262, 20715173, 23985558
- DUSP8 (dual specificity phosphatase 8): PMID 20728507, 21975601, 21693142, 24696141, 21908610, 21908610
- CYP2C8 (cytochrome P450 family 2 subfamily C member 8): PMID 23146043, 20188023, 24969759, 23415678, 24556528, 22128327
- ZRSR2 (zinc finger CCCH-type, RNA binding motif and serine/arginine rich 2): PMID 21386061, 24324061, 24324061, 20171993, 20171993, 19573542
- GFAP (glial fibrillary acidic protein): PMID 21488208, 21203402, 21480364, 22172575, 22291732, 22115181
- STAR (steroidogenic acute regulatory protein): PMID 24583842, 23583200, 23948258, 24684461, 20171993, 20844007
- RYR1 (ryanodine receptor 1): PMID 23821298, 22178870, 22178870, 22749309, 20353795, 21615388
- AGT (angiotensinogen): PMID 23559629, 22186415, 22057271, 21256172, 22488414, 21913902
- ADCY5 (adenylate cyclase 5): PMID 25045681, 22552731, 20431059, 21131397, 24006339
- RAP1A (RAP1A, member of RAS oncogene family): PMID 20164376, 22621783, 22621783, 21763641, 21596132, 21454546
- ADCY8 (adenylate cyclase 8): PMID 20186655, 20178070, 21952081, 20562336, 23078399, 24209627
- TACR2 (tachykinin receptor 2): PMID 22896038, 23799052, 23864495, 22869609, 24784705, 21305052
- VTRNA1-1 (vault RNA 1-1): PMID 24612168, 24590823, 23274964, 21646412, 22609935, 20420815
- TNF (tumor necrosis factor): PMID 23626828, 23626828, 20089671, 21414336, 23864495, 21149590
- RUNX2 (RUNX family transcription factor 2): PMID 22713854, 22034075, 22511293, 19897601, 20965237
- OPTN (optineurin): PMID 23015550, 23718074, 20360002, 24006339, 21734258, 23526216
- LGALS13 (galectin 13): PMID 20696850, 20696850, 24006280, 20347141, 20347141
- ABCC10 (ATP binding cassette subfamily C member 10): PMID 21562182, 22399668, 21743028, 20658517, 23626828, 24398014
- PCNA (proliferating cell nuclear antigen): PMID 21121074, 22184064, 20458731, 24989033, 20660299
- KRIT1 (KRIT1 ankyrin repeat containing): PMID 23115171, 24650091, 24650091, 20823576, 23753526, 20668068
- EGF (epidermal growth factor): PMID 24469709, 22216399, 23076971, 22646688, 23327827, 23327827
- PRRT2 (proline rich transmembrane protein 2): PMID 21815194, 22546984, 22589403, 23709216, 20194511, 22105697
- SST (somatostatin): PMID 22109886, 21093539, 23831358, 21079388, 20970474, 23274451
- NES (nestin): PMID 21331625, 22115181, 22132145, 24989033, 20398362
- CSF2RA (colony stimulating factor 2 receptor subunit alpha): PMID 23718074, 22197490, 22197490, 23008435, 23505436, 22171090
- MPP2 (MAGUK p55 scaffold protein 2): PMID 20385228, 24650091, 22616931, 22194610, 25013953
- LEP (leptin): PMID 21562093, 22669740, 21623172, 20426798, 20589829, 21034435
- PTGS1 (prostaglandin-endoperoxide synthase 1): PMID 20009084, 22713854, 20308529, 22268508, 23178756, 23645882
- PTK2B (protein tyrosine kinase 2 beta): PMID 21113728, 21435395, 20511715, 20552232, 20552232, 22588126
- ADCY6 (adenylate cyclase 6): PMID 20562336, 20466003, 22051336, 22051336, 20164376, 20431059
- RAPGEF3 (Rap guanine nucleotide exchange factor 3): PMID 20973780, 21854542, 20688392, 21166931, 23473803, 22575451
- GCK (glucokinase): PMID 22764231, 23410945, 23985558, 23985558, 24005237, 24005237
- IGKV2D-29 (immunoglobulin kappa variable 2D-29): PMID 20163523, 24523906, 23941770, 24782773, 24948246
- PRDX2 (peroxiredoxin 2): PMID 20194511, 21586561, 21586561, 24460629, 22869609, 20621081
- SPAG11A (sperm associated antigen 11A): PMID 22108211, 20803697, 22268508, 23178756, 20100359, 23645882
- ERVW-1 (endogenous retrovirus group W member 1, envelope): PMID 23583402, 24006280, 21035520, 22238282, 22238282
- IL3 (interleukin 3): PMID 21798341, 21546299, 22850685, 24056496, 23341462, 23341462
- RASGRF1 (Ras protein specific guanine nucleotide releasing factor 1): PMID 21763641, 21596132, 20466058, 23600630, 22227470
- EGFR (epidermal growth factor receptor): PMID 20009084, 20939850, 20554760, 23178652, 23751874, 22656047
- PLB1 (phospholipase B1): PMID 22405774, 21242250, 23042367, 23457011, 25024212, 23302777
- DHFR (dihydrofolate reductase): PMID 22462548, 22713505, 21338323, 19887595, 22488414, 23584792
- BDNF-AS (BDNF antisense RNA): PMID 21203402, 23893793, 23893793, 19936794, 23313493, 21335064
- S100A1 (S100 calcium binding protein A1): PMID 20920478, 24309293, 22115181, 22132145, 20477910, 24399933
- CPB1 (carboxypeptidase B1): PMID 22186415, 22186415, 22337331, 21256172, 21256172, 21256172
- CDH2 (cadherin 2): PMID 24026310, 20656349, 22238282, 20824160, 21034435
- PDE1B (phosphodiesterase 1B): PMID 23266286, 21373747, 24593874, 19940852, 23080174, 23743824
- SLC9A7 (solute carrier family 9 member A7): PMID 22556145, 22556145, 22049213, 22049213, 24018950, 24018950
- ATP8A2 (ATPase phospholipid transporting 8A2): PMID 20040601, 23690779, 21995904, 22790214, 21394297, 20553912
- PPT1 (palmitoyl-protein thioesterase 1): PMID 20739758, 21935358, 25001955, 20351608, 23274451, 23274451
- CD52 (CD52 molecule): PMID 20188856, 19915071, 21865859, 24429224, 21956448
- GJA1 (gap junction protein alpha 1): PMID 20078861, 22238282, 22238282, 22238282, 23743824, 23743824
- NONO (non-POU domain containing octamer binding): PMID 24452376, 19959643, 24161591, 21270763, 20460422, 20107112
- NR3C1 (nuclear receptor subfamily 3 group C member 1): PMID 20727911, 25001955, 20181390, 20237461, 21798341, 20392829
- PTH (parathyroid hormone): PMID 22695986, 21964154, 22896038, 23201780, 19821778, 19821778
- CRTC2 (CREB regulated transcription coactivator 2): PMID 20080871, 22109884, 20300828, 24529027, 24529027, 23584792
- SLC12A2 (solute carrier family 12 member 2): PMID 21562182, 22399668, 20400641, 22802585, 20362570, 21762688
- KCNJ11 (potassium inwardly rectifying channel subfamily J member 11): PMID 22572849, 22509362, 21411514, 21411514, 21411514, 21411514
- APRT (adenine phosphoribosyltransferase): PMID 20107043, 23538675, 23112775, 21869566, 20635178, 21832250
- SLC25A20 (solute carrier family 25 member 20): PMID 22745506, 20735850, 21453694, 21080412, 21242250, 23042367
- AVPR1A (arginine vasopressin receptor 1A): PMID 20466003, 21270763, 20107112, 20722976, 24466344
- MAPK3 (mitogen-activated protein kinase 3): PMID 20009084, 24637873, 22053093, 22334261, 20378682, 20381543
- PGR (progesterone receptor): PMID 21455559, 24161591, 24784705, 22870256, 22116802, 23178756
- AQP2 (aquaporin 2): PMID 22685356, 22685356, 19923410, 19923410, 19841070, 19841070
- VIP (vasoactive intestinal peptide): PMID 22989883, 20435689, 24793168, 20359690, 21969302, 20078861
- BCL2 (BCL2 apoptosis regulator): PMID 23831358, 22575451, 21744078, 24999019, 23185487, 20670675
- ESR1 (estrogen receptor 1): PMID 22759962, 23610132, 22337331, 19883758, 20837582, 24296547
- MC1R (melanocortin 1 receptor): PMID 21615505, 23277150, 23277150, 23000456, 23000456, 24056496
- ACP2 (acid phosphatase 2, lysosomal): PMID 20939850, 21343601, 22347403, 24374022, 21561374, 21957188
- VEGFA (vascular endothelial growth factor A): PMID 21234673, 24621648, 20715173, 22717959, 23178756, 24935537
- AURKB (aurora kinase B): PMID 21128608, 21121074, 23613468, 23326613, 22948155, 22802588
- STAT3 (signal transducer and activator of transcription 3): PMID 24697507, 24697507, 20589829, 20943775, 24127660, 24127660
- POMC (proopiomelanocortin): PMID 24618600, 21952081, 24246425, 20472145, 22646688, 20220106
- CASP3 (caspase 3): PMID 22249286, 21289289, 20385228, 22539619, 24997451, 23831358
- AQP5 (aquaporin 5): PMID 21991573, 21991573, 21991573, 21633078, 21633078
- TAOK1 (TAO kinase 1): PMID 20457835, 22775212, 21596132, 23072581, 24568192, 23537040
- IKZF1 (IKAROS family zinc finger 1): PMID 22648950, 24754330, 24826782, 24826782, 24826782
- NGF (nerve growth factor): PMID 20113474, 20389133, 20035995, 20126402, 23640883
- F9 (coagulation factor IX): PMID 22821765, 21466834, 22453982, 23379894, 21596928, 20202976
- KRT10 (keratin 10): PMID 20540964, 22405774, 20053791, 22963705, 22462548, 22996146
- CDT1 (chromatin licensing and DNA replication factor 1): PMID 22411728, 24411494, 23164983, 23164983, 23264633, 23593491
- TP53 (tumor protein p53): PMID 22467351, 21619452, 21619452, 21143927, 21908547, 24989033
- HSD11B2 (hydroxysteroid 11-beta dehydrogenase 2): PMID 24161591, 24022885, 24022885, 23568656, 23568656, 23685396
- MTG1 (mitochondrial ribosome associated GTPase 1): PMID 21865859, 23200849, 21454546, 21865666, 23662479, 21734191
- DDR2 (discoidin domain receptor tyrosine kinase 2): PMID 20535929, 21921242, 21685268, 22796673, 23702468, 20237461
- RNASEH2A (ribonuclease H2 subunit A): PMID 24246425, 21266205, 24363043, 20308529, 21701076, 21701076
- RHO (rhodopsin): PMID 23951163, 21790603, 19959643, 19936794, 20163523, 23154460
- FGF13 (fibroblast growth factor 13): PMID 22367812, 23076971, 21753712, 21698527, 21698527, 22291732
- GCG (glucagon): PMID 21386061, 20081152, 21623172, 24885573, 22750144, 21750265
- NRG1 (neuregulin 1): PMID 22367812, 20920478, 20360002, 20360002, 24309293, 22115181
- PDE4A (phosphodiesterase 4A): PMID 22960580, 20427672, 20303939, 20303939, 20237461, 21611147
- TYRP1 (tyrosinase related protein 1): PMID 22286500, 21615505, 23154842, 21586701, 21586701, 22171327
- SLC4A4 (solute carrier family 4 member 4): PMID 22586225, 22586225, 22586225, 21474426, 20362570
- PTGER4 (prostaglandin E receptor 4): PMID 22436052, 22108211, 22775212, 20803697, 20100359, 23645882
- ITPR3 (inositol 1,4,5-trisphosphate receptor type 3): PMID 21815194, 22869609, 23460790, 23460790, 24846611
- POLD4 (DNA polymerase delta 4, accessory subunit): PMID 20553912, 23154460, 22656047, 20431059, 22222932, 24102429
- KIT (KIT proto-oncogene, receptor tyrosine kinase): PMID 23000456, 21084381, 24307603, 24307603, 24307603, 20629553
- PRSS3 (serine protease 3): PMID 21743028, 23659789, 21852360, 20421376, 22842488
- AKR1B1 (aldo-keto reductase family 1 member B): PMID 20375258, 20610537, 20610537, 22850685, 24488930, 20308529
- PDE3B (phosphodiesterase 3B): PMID 24930515, 23473803, 21435395, 24368730, 22445555
- RNY4 (RNA, Ro60-associated Y4): PMID 21466834, 24340001, 22311984, 20202976, 23911386, 22458807
- ROCK1 (Rho associated coiled-coil containing protein kinase 1): PMID 22948155, 20113474, 23681904, 21302311, 21302311, 21957188
- IL1B (interleukin 1 beta): PMID 21496272, 20384487, 20384487, 20337700, 24948246
- GLI1 (GLI family zinc finger 1): PMID 22821765, 23163650, 21472212, 21143927, 24063979, 24063979
- TGM2 (transglutaminase 2): PMID 24375405, 23200849, 23200849, 24821315, 24821315
- CXXC1 (CXXC finger protein 1): PMID 22184064, 23047036, 23047036, 20802507, 20965237
- EDN1 (endothelin 1): PMID 22105697, 21626136, 22094061, 21081806, 21071747, 24295263
- CYSLTR2 (cysteinyl leukotriene receptor 2): PMID 22016641, 24140715, 22963705, 21656075, 23583200, 21441844
- ABCA1 (ATP binding cassette subfamily A member 1): PMID 24141182, 24141182, 23291558, 23903699, 24305385, 20107853
- MMP14 (matrix metallopeptidase 14): PMID 22826131, 24548619, 24548619, 21454546, 20466058, 24826782
- YWHAG (tyrosine 3-monooxygenase/tryptophan 5-monooxygenase activation protein gamma): PMID 22278744, 20380879, 22462548, 22467351, 22588126, 23615913
- PPP1R12A (protein phosphatase 1 regulatory subunit 12A): PMID 22948155, 21474433, 21071747, 20202976, 24399933
- REG3A (regenerating family member 3 alpha): PMID 20113474, 20380879, 21698527, 22997289, 20043754, 23624386
- ALDH7A1 (aldehyde dehydrogenase 7 family member A1): PMID 20427672, 22436052, 21611147, 21615388, 23973317, 21620962
- CREB3L4 (cAMP responsive element binding protein 3 like 4): PMID 23206300, 23145146, 21035520, 22267179, 23584792, 20965237
- EREG (epiregulin): PMID 20610537, 20610537, 24488930, 20211498, 23178756, 20660067
- IGFBP1 (insulin like growth factor binding protein 1): PMID 21942968, 19952226, 21546299, 20604715, 21079388, 21391093
- PRL (prolactin): PMID 23637196, 22539736, 24200164, 20970474, 23022511, 19883758
- HK1 (hexokinase 1): PMID 21394297, 22270541, 23241319, 24375405, 23858003
- BRD2 (bromodomain containing 2): PMID 20061434, 20535929, 20051481, 20188023, 23102843, 20378682
- NSG1 (neuronal vesicle trafficking associated 1): PMID 19936794, 22514271, 23831358, 24989033, 21251947
- CYP17A1 (cytochrome P450 family 17 subfamily A member 1): PMID 24684461, 22337331, 23900415, 23900415, 22461451, 24662082
